Gene set: anln
Organism: Homo sapiens
Source: Harmonizome dataset GeneRIF Biological Term Annotations
Set type: biological term
Association: gene-biological term associations from literature-supported statements describing functions of genes
Measurement: association by literature curation
anillin, actin binding protein. This gene encodes an actin-binding protein that plays a role in cell growth and migration, and in cytokinesis. The encoded protein is thought to regulate actin cytoskeletal dynamics in podocytes, components of the glomerulus. Mutations in this gene are associated with focal segmental glomerulosclerosis 8. Alternative splicing results in multiple transcript variants encoding different isoforms. [provided by RefSeq, Oct 2014] (NCBI Entrez Gene Database, 54443)

Genes (3):
PBK, ANLN, PDZK1
